Organism: Aspergillus nidulans FGSC A4
Source: Gene Ontology annotations
Aspect: biological process
Evidence codes: IBA biological aspect of ancestor; IEA electronic annotation

Genes annotated directly (2):
- ANIA_00259 (adenylate kinase ADK2): involved in, IBA; IEA
- adk1 (adenylate kinase ADK1): involved in, IEA

Further genes annotated to more specific terms (4):
adB ade13 ANIA_02272 ANIA_09083

GO term: AMP metabolic process
The chemical reactions and pathways involving AMP, adenosine monophosphate.
Identifier: GO:0046033
Synonyms: AMP metabolism
Parent terms: is a purine ribonucleotide metabolic process; is a purine ribonucleoside monophosphate metabolic process
Child terms with annotated genes: AMP biosynthetic process (4)
